# Distal tubular cell, Kidney, Recurrent renal cell carcinoma

Organism: Homo sapiens
Source: CellMarker 2.0
Tissue: Kidney
Condition: Recurrent renal cell carcinoma

Marker genes (2):
- CKB (creatine kinase B): experiment (PMID 35121646)
- DEFB1 (defensin beta 1): experiment (PMID 35121646)

Papers: Single-cell transcriptomics reveals a low CD27 T cell infiltrating state mediated by fibroblasts in recurrent renal cell carcinoma +. Journal for immunotherapy of cancer 2022 (PMID 35121646)
